Compound: OXYMETHOLONE
Species: Homo sapiens
Database: Probes & Drugs

Targets (19):
- ABCB11 (ATP binding cassette subfamily B member 11): cellular pActivity 4.31
- ADORA3 (adenosine A3 receptor): biochemical pActivity 5.09
- AGTR1 (angiotensin II receptor type 1): biochemical pActivity 4.82
- ALDH1A1 (aldehyde dehydrogenase 1 family member A1): biochemical pActivity 7.15
- AMPC: biochemical pActivity 4.3
- AR (androgen receptor): activator, agonist; biochemical pActivity 6.69; drug target
- CYP3A4 (cytochrome P450 family 3 subfamily A member 4): biochemical pActivity 4.8
- HSD17B10 (hydroxysteroid 17-beta dehydrogenase 10): biochemical pActivity 4.4
- LEF: biochemical pActivity 5.4
- LMNA (lamin A/C): biochemical pActivity 4.6
- MAPK1 (mitogen-activated protein kinase 1): biochemical pActivity 4.6
- MAPT (microtubule associated protein tau): biochemical pActivity 4.5
- NPSR1 (neuropeptide S receptor 1): biochemical pActivity 5.2
- NR3C1 (nuclear receptor subfamily 3 group C member 1): biochemical pActivity 4.68
- PGR (progesterone receptor): biochemical pActivity 4.64
- PTGS1 (prostaglandin-endoperoxide synthase 1): biochemical pActivity 4.72
- PTGS2 (prostaglandin-endoperoxide synthase 2): biochemical pActivity 5.04
- RORC (RAR related orphan receptor C): biochemical pActivity 4.72
- TGR: biochemical pActivity 4.35
